hypertrophic cardiomyopathy 3
Caenorhabditis elegans, Alliance of Genome Resources disease annotations

A familial hypertrophic cardiomyopathy that has material basis in heterozygous mutation in the alpha-tropomyosin gene (TPM1) on chromosome 15q22.

Identifier: DOID:0110309
Synonyms: cardiomyopathy familial hypertrophic 3; CMH3
Parent terms: is a familial hypertrophic cardiomyopathy
Evidence codes: IEA electronic annotation

Associated genes (1):
- lev-11 (Levamisole resistant protein 11;Tropomyosin;Tropomyosin isoforms a/b/d/f;Tropomyosin isoforms c/e): implicated via orthology, IEA based on TPM1 (Hsa), Tpm1 (Mmu)
